# secretory dimeric IgA immunoglobulin complex

Organism: Homo sapiens
Source: Gene Ontology annotations
Aspect: cellular component
Evidence codes: IDA direct assay; IEA electronic annotation

A dimeric form of secretory IgA immunoglobulin complex.

Genes annotated directly (3):
- IGHA1 (immunoglobulin heavy constant alpha 1): part of, IDA (part of colostrum; part of blood serum) PMID:24145934; IEA
- JCHAIN (joining chain of multimeric IgA and IgM): part of, IDA (part of colostrum; part of blood serum) PMID:24145934
- IGHA2 (immunoglobulin heavy constant alpha 2 (A2m marker)): part of, IDA (part of colostrum) PMID:24145934; IEA

Identifier: GO:0071752
Synonyms: secretory dimeric IgA antibody
Parent terms: is a dimeric IgA immunoglobulin complex; is a secretory IgA immunoglobulin complex
